Gene list: Twin twin transfusion syndrome
Species: Homo sapiens
Database: Enrichr library Rare Diseases GeneRIF ARCHS4 Predictions
Set type: genes associated with a disease
Resource: https://www.ncbi.nlm.nih.gov/gene/about-generif

Genes (199):
ACACB, ACO1, ACSL1, ACVRL1, ADAM9, ADCY4, ADGRF5, ADGRL4, ADH1B, ADIRF, ADM, AFAP1L1, AGPAT2, ALDH2, ANGPTL2, AOC3, APLN, APLP2, APP, AQP7, ARHGAP31, ARHGEF15, B4GALT5, BCL6B, BOK,
BTNL9, C14orf180, C1QC, C1QTNF1, CAVIN1, CCL14, CD151, CD248, CD276, CD300LG, CD81, CD93, CDC42BPB, CDH5, CEBPB, CFD, CHRDL1, CIDEA, CIDEC, CLEC14A, CLIC4, CLMP, COL15A1, COL4A1, COL4A2,
CRIM1, CTIF, CXCL8, CYB5R3, DCHS1, DEFB132, DENND5A, DGAT2, DIPK2B, DLL4, DOCK6, DPT, ECE1, ECM2, ECSCR, EFEMP1, EGFL6, EHD2, EHD4, EMP1, EPAS1, FABP4, FAM20C, FBLN2, FCGRT,
FGD5, FOSL2, FP325317.1, FSTL1, FZD4, G0S2, GASK1B, GJA4, GNS, GPAM, GPD1, GPIHBP1, GPR84, GRN, GSN, GYG2, HSPA12B, HSPG2, HTRA1, HTRA3, HYAL2, ICAM1, IER3, IGFBP7, IL1B,
ITGA7, ITGB5, ITIH5, JCAD, KCNIP2, KDR, LAMA4, LAMB1, LAMB2, LAMC1, LAMP1, LILRB5, LIPE, LPL, LRP1, LRRC32, LTBP2, MCAM, METRNL, MGLL, MMP14, MMP19, MMRN2, MRAS, MRC2,
MYL9, MYO1C, NDST1, NECTIN2, NPR1, NRP1, NRP2, NUCB1, OLFML2B, PALM2AKAP2, PALMD, PARVA, PCOLCE2, PDGFB, PECAM1, PFKFB3, PHLDB1, PLAC9, PLAUR, PLD3, PLIN1, PLIN4, PLXND1, PNPLA2, PSAP,
PTPRB, PTPRM, PTX3, PVR, PXDC1, PXDN, RAB7B, RALA, RAMP2, RASIP1, RETSAT, RGL1, RHOQ, RNASE1, ROBO4, RPS6KA2, RRAS, SAA1, SASH1, SEMA3G, SH3PXD2B, SOCS3, SOD3, SORBS1, SPARC,
SPHK1, SPSB1, SPTBN1, SRC, SRPX, SRPX2, STAB1, TEK, TGFBR2, THBS1, TIE1, TIMP2, TNIP1, TNS1, TNS2, TPM4, TRARG1, TRIP10, TSPAN4, TTYH3, VAT1, VIM, VSIG4, VWF
